Salbutamol
Homo sapiens, DSigDB

Evidence: approved drug, PubChem bioassay activity

Targets (3):
- GLP1R (glucagon like peptide 1 receptor): Potency 0.0184 uM
- ADRB2 (adrenoceptor beta 2): EC50 0.02512 uM; EC50 0.068 uM; EC50 0.19953 uM; IC50 0.8102 uM
- PTGER2 (prostaglandin E receptor 2)
